GO term: ubiquitin-dependent protein catabolic process via the C-end degron rule pathway
Species: Macaca mulatta
Database: Gene Ontology annotations
Description: The chemical reactions and pathways resulting in the breakdown of a protein or peptide covalently tagged with ubiquitin, via the DesCEND (destruction via C-end degron) pathway. In the DesCEND pathway, C-terminal residues (C-end degrons) in substrates are recognized by Cul2-RING and Cul4-RING E3 ligases, whereupon the substrates are linked to ubiquitin and then delivered to the proteasome for degradation. C-end degrons can be present in full-length proteins, truncated proteins or proteolytically cleaved forms.
Identifier: GO:0140627
Synonyms: DesCEND
Parent terms: is a proteasome-mediated ubiquitin-dependent protein catabolic process
Aspect: biological process
Evidence codes: IBA biological aspect of ancestor; IEA electronic annotation

Genes annotated directly (2):
- ELOB (elongin B): involved in, IBA; IEA
- F6XRN0: involved in, IBA

Genes annotated directly: involved in, IEA (14):
APPBP2, CUL2, CUL4A, DCAF12, ELOC, FEM1A, FEM1B, FEM1C, KLHDC1, KLHDC10, KLHDC2, KLHDC3, RBX1, TRPC4AP
